Set: TOSEDOSTAT
Species: Homo sapiens
Database: Harmonizome dataset DGIdb Drug Targets 2026
Link: https://dgidb.org/results?searchType=drug&searchTerms=TOSEDOSTAT
Set type: drug
Association: protein-drug associations by data aggregation and curation
Measurement: association by data aggregation

Genes (20):
- MFAP1 (microfibril associated protein 1)
- AOPEP (aminopeptidase O (putative))
- RNPEPL1 (arginyl aminopeptidase like 1)
- XPNPEP3 (X-prolyl aminopeptidase 3)
- LVRN (laeverin)
- RNPEP (arginyl aminopeptidase)
- METAP1D (methionyl aminopeptidase type 1D, mitochondrial)
- LAP3 (leucine aminopeptidase 3)
- NPEPL1 (aminopeptidase like 1)
- NPEPPS (aminopeptidase puromycin sensitive)
- METAP1 (methionyl aminopeptidase 1)
- XPNPEP1 (X-prolyl aminopeptidase 1)
- XPNPEP2 (X-prolyl aminopeptidase 2)
- ENPEP (glutamyl aminopeptidase)
- DNPEP (aspartyl aminopeptidase)
- LNPEP (leucyl and cystinyl aminopeptidase)
- ANPEP (alanyl aminopeptidase, membrane)
- ERAP2 (endoplasmic reticulum aminopeptidase 2)
- ERAP1 (endoplasmic reticulum aminopeptidase 1)
- METAP2 (methionyl aminopeptidase 2)
